Gene set: Medial preoptic area
Species: Mus musculus (genes given as human orthologs)
Database: Harmonizome dataset Allen Brain Atlas Adult Mouse Brain Tissue Gene Expression Profiles
Set type: tissue
Association: gene-tissue associations by differential expression of gene across tissues
Measurement: gene expression by in situ hybridization

High expression (433):
CHEK1 GPR87 PBX1 METTL1 ANKRD65 TTLL4 ESR1 FXYD4 NLRC5 NFKBID MC4R ZBTB14 UBA1 P2RX1 NDFIP1 PRPS1L1 SPINK1 ACVRL1 TEX22 PGR TFCP2 POLA1 TP73 MZT1 PUDP
P3H3 TMEM190 ADGRG1 SLC25A34 CYB561A3 COMMD8 USP11 C14orf180 RBBP6 PCDH17 NTS HESX1 KCNK16 SIGIRR NGB PPM1M GAL INS AHCY SLC13A1 NR2F2 GPC3 RAB4B GRIK1 CHD1L
CTNNA3 ARHGAP4 RNF213 APOA1 RPL3L CADM1 TBCK PCDH8 MEST CALCR NGFR ATXN7L3B RFTN1 FRMPD2 ARHGAP27 CCT6B IL4I1 HSD3B1 CPLANE1 DERL2 SCML4 CCNJ OR9A2 OXT PIERCE2
GPR101 GTSF1L KPRP BLCAP LECT2 CIRBP BACE2 PARP8 GCC1 ENO4 VAX1 SSH1 AMY2B SLC6A18 SLC5A8 DICER1 ERP29 CAV3 KTI12 COQ8B FBXW10 SNTB2 PNOC RFXANK ACTRT2
SLC67A1 CYB561D1 MINAR2 RNF25 S100PBP SETD5 MYD88 TCF3 ECEL1 RNF186 GJD4 VPS28 KLHL36 GTF2H2 MARCHF7 NIPAL4 GLG1 VCPKMT ARVCF BORCS5 SPCS2 STARD3NL RHBG MAGED1 MESD
KAT14 VPS51 HOXA10 RPL10 RTL3 SZRD1 XPO6 EFNA5 NUDT16 CHDH PDZRN4 KDM5A DYNC2H1 MAP3K11 INHBE CASD1 NHEJ1 IQCB1 RSPO1 PRG3 SGCG PODXL2 TYMS PRPF6 AVP
IDH1 MZF1 PEG10 COL4A3 AR CIB2 AGPAT1 TCEA2 RPA3 EDAR GNL3L SEMA3C FSTL5 NXF1 FNDC9 CNN2 TPO TRH ARMC10 ZFP57 PUS7 CDK5RAP1 ITIH3 AKR1B10 SMARCA4
CD99L2 SPZ1 FHL1 RPL35 SYNJ2BP ATP7B TMEM106C SBSN RXFP3 COLEC11 TOMM20 RPN1 ANKLE1 TBC1D10C MBD3L1 CASTOR1 ASIC3 DSCC1 C19orf44 KRT8 GNRH1 TMEM179 KLK10 DCP1B WDPCP
HAP1 LOC728392 CIMIP6 FGF23 PEX7 ADAM30 CREB1 ULK3 FCRLA APBA3 XPO1 REV3L RABIF THSD7B ARL4A TP53BP1 OIT3 C1QTNF6 ABCB10 PRMT1 MTTP YME1L1 BAG2 CDK5RAP3 BSDC1
YIPF7 LSM14A RPS25 OR51A7 AQP5 ZSWIM2 TPCN2 CRELD2 PRSS57 TMEM215 RAB27B ZFR CBX7 PAK3 PHF13 RPS21 EFCAB9 CEBPE AHSG RPS12 BUB3 C17orf58 CLEC4G CD8B DDX39A
GALNT4 SAMSN1 TMEM183A RNPC3 ZBTB5 TRA2B GPR50 RPL23 IFIT1B ATG16L2 SQOR BLOC1S2 FKBP6 KLHL21 RALA ZFHX3 EPM2AIP1 MAGEH1 CPB2 WDCP PFDN4 CYBB TOM1 TXNDC5 GAD2
SPINT2 ADAM28 GC USP27X XRRA1 TRPC5 TMEM161B LHX6 METAP1D ZNF518A LRRC10 BICDL2 PPP1R14C NOTCH4 RCN1 GPLD1 GALNT16 DDX19B HAND1 TEAD2 ILDR1 N4BP1 RPS3 NENF TSN
RNASE13 STOX1 TNPO1 PRKCSH DGKK MAGOHB WSB1 POLQ PDIK1L GREB1 PAK1IP1 XPC TSLIG3B IGBP1 IDH2 IGFBPL1 CMTR1 BIRC2 ADAMTS18 NNAT AAMP ASB4 ANKRD2 CREM TRAT1
GBX1 FRAT1 GPX6 GTF3C2 GALNTL6 VCL BMP10 HDAC6 FXYD6 CCN4 GALNS C10orf90 GOLGA5 NCOA5 CLDN22 NCR1 ANAPC5 DERL3 ETNPPL TMEM217 FBXO10 CYP24A1 BAIAP3 QPCTL SSR1
PABPN1 GRTP1 FSCN2 MTNAP1 UBE3A FAM20B COL4A4 HSD3B7 SAMD14 HEATR1 IL4R CDCA7 PLAC1 SARAF ANKRD1 ASB7 FHAD1 SLC6A16 P4HA2 GABRQ PCDH11X LIMS2 CABYR ANKRD39 NUP88
GET1 TMEM9 DAPL1 ARL5B ITGA2B LTF TAAR6 PRELID1 ATXN1 NYNRIN RNF183 TFAP2E EEF1B2 FOXD4 PDIA6 CNTNAP2 CNPY3 LANCL1 CCSER1 ICA1L GPR22 ASCL1 BORCS7 ZFP30 PRPF3
TIAL1 SHISA2 VAT1 PLA2G3 DNAJC11 MKNK1 VTI1B REG4 CDHR5 DLK1 TERF1 CCDC180 ORMDL3 EXOC3 PLA2G10 RPS15 CANX ESR2 RPL19 SSBP4 GEMIN5 ST7 PTDSS2 GABRG1 CFB
UNC5D SYT10 ALOX12 TRMT2A SAR1A NDN SYCN ZNF263

Low expression (597):
MBD1, ACTL6A, PRKAA2, PFAS, GNB5, AMZ1, CDK5RAP2, GK5, SCNN1B, HPGD, LIG4, KAZALD1, PRCP, IRAG2, ELP4, DDX51, DNAH14, NMRK2, KIF20A, NADK2, QRICH1, ZFP2, CYP2R1, CPS1, OR51I1,
KLHDC7A, DCLK1, MRPL57, UBXN2B, PRRG1, SLC34A3, CRIPT, SEPHS1, MCTS1, MCM2, FBXO48, SAMM50, MORN5, ABHD17A, BZW2, KRT77, MYLK3, HILPDA, NAALADL2, LDHC, BTBD1, ST3GAL6, MAN2A1, NOTCH1, NUDT12,
SSTR3, KCNJ3, INTS6L, RAB3IP, TAF2, SNF8, SLC29A2, FBXW8, ZDHHC24, FYCO1, MTHFD2L, HOXD1, TRIM33, FBXL15, ENO1, MED24, CACNA1S, FOXI1, MED20, SHISA4, NIM1K, ERF, ACKR5, MTPAP, FCER1A,
TSPAN12, POLR1B, ZFP62, ATG9A, QTMAN, PGBDF, KRT73, ANKLE2, TOMM22, SPATA4, SPATC1, PPP1R3D, VPS13A, RPS6KA3, CD164L2, PBK, FUT2, KIF1C, SV2B, DMGDH, UBE2G1, NCAPD2, TEKT5, DTD2, DCAF5,
ARL14EPL, TEX30, GLT8D2, POLE4, GKN1, UBAC1, TBC1D12, JAK2, MYBPHL, CPD, GDPD5, ZNF180, KANSL1L, RAB34, CDC37, PTCD3, TCF19, UCP3, PLXDC1, DUOX1, CAPN1, ACP3, CRY1, CCDC43, GTF2E1,
RWDD1, RBFA, TMEM267, SIAH2, TRAK1, SMC2, TNKS2, SCRN3, SCRT2, RFC2, KRT18, DDX4, ZBTB26, GBGT1, MLXIP, ARL8B, KDM7A, SERTAD3, CHCT1, LARP6, TMC2, C2CD3, PLS1, SUN1, NPAS3,
IFNB1, CCT8L2, ZMAT3, TDRD9, FARP1, SOAT1, SORT1, PATJ, CORO1B, DDX49, CCDC93, STK39, PLGRKT, WWP1, DNA2, BLNK, MRO, VWA5B1, PPP1R14B, PRSS36, DESI2, MYOG, KCNMA1, TIMM8A, REL,
NQO2, RWDD4, IGF1R, POLR3A, ARHGEF28, MON1A, UEVLD, TLL1, KLHL40, CD70, FAM107B, GFOD1, SPA17, LCORL, PYGO2, KMT5A, NUAK2, IPMK, LMX1A, KCNJ11, E2F8, SKP2, RGS14, SPATA46, PRDM15,
HAUS3, ITIH4, CYP3A7, ADAMTS17, ITSN2, OR51T1, NCAPD3, PARG, PPIL4, BHLHE23, TSTD1, RP1, RDM1, WNT10B, KIF2B, ARHGEF2, KYAT3, ZNF235, ACACB, CENPP, TRIML1, DPH1, INHBB, NUPR2, WDR54,
BRAF, CDH17, LRRC61, MMP21, NRN1L, SCUBE3, HEXA, TFDP2, GRAP, RAPGEF2, INSYN1, NPNT, BTBD8, CXorf65, LUZP2, GNA12, ME3, CCDC68, TOB2, TBL1XR1, THEM4, FAM131B, KIAA0825, TMEM170A, TLR7,
ADIPOR1, TFIP11, VIPR1, CD40LG, STAG1, NOX1, NAIF1, TTLL7, WRN, PDE7A, DGLUCY, NEUROD1, POLR1C, CEP43, NDUFA3, NPHP4, WDR70, EIF1AY, PDGFA, CCNI, TOGARAM1, GRAMD1B, PGBD5, FGFBP3, CD177,
TIGD5, TAF7L, TEX26, F5, PIRT, ZKSCAN3, SERF2, RIPOR3, SIAH1, OR3A3, MLLT6, CKMT2, CISD3, TSNAXIP1, KCNN4, COLGALT2, GDF7, GLT1D1, PACRG, PAQR9, ZNF212, GPR12, SUN3, LMNB1, SEC23A,
UGT1A6, ZNF274, TMEM87A, EPN3, ARHGAP10, ACVR1, CYP4F2, AGPS, MICU1, KCND1, SLC3A2, DEXI, CBLN3, ABCA5, DKC1, AFF1, TNMD, NLRP4, FBXW5, STRBP, TREML2, APOBEC2, ZFC3H1, P3H2, XTBD1,
GPR151, GZMK, ZNF780B, PHF21A, OTOP2, ICA1, OR1M1, PPM1K, LRIG2, CFAP57, SGO1, TEN1, EHD1, INSR, IPO11, TSEN54, CEP72, DAPK3, ARAP2, WFDC8, DCAF6, PAIP1, ADGRE1, SYDE1, KLF8,
EPC2, MRPL52, ZBTB10, ASAP1, SEC14L4, ATXN3, INPP4A, CDCA5, RBKS, BARX1, NDUFB6, C11orf87, RMND5A, BICD2, WDR76, EPPIN-WFDC6, MTHFS, PIF1, NFIC, RGS6, POLR2J, UBE2Q1, ADCY1, HDAC1, BAG5,
TMEM150B, ADCK2, ANKRD12, GPR152, NTNG2, SRSF9, SMG8, TIPRL, DIO2, COQ8A, HDAC9, TNNC1, PEBP1, MPV17, CWF19L2, HMBOX1, OTUB2, C8A, TBX20, PSD4, OTUD4, WTAP, HS6ST1, CARNMT1, UBALD2,
SSNA1, ILRUN, LRP4, GOLIM4, CCDC87, NYAP2, GORAB, LYSET, FMO3, TMEM81, KRT35, PRX, CRTC1, TMEM243, GOPC, RHOU, EXTL1, MAP1LC3A, MARK1, HDAC4, APEX1, OSGEPL1, APAF1, TMEM184C, FAF1,
KIF6, TBP, HTRA4, CDS1, CYTL1, ACTG2, ABCC1, RNF181, TTC9, TFF1, GPR155, IKZF5, DUSP5, SYNDIG1L, EFR3A, ROBO3, TP63, SGF29, ST6GALNAC3, OTOP3, OSTN, F2RL3, PLAA, FES, R3HCC1L,
DNAI1, CYTH3, C2orf69, RASSF6, BAP1, MRRF, CENATAC, CBY2, SPRED2, RPGRIP1, STRIP2, HARBI1, KLHL30, CSGALNACT2, RXFP4, CKM, CPEB3, STOML3, MRPL3, TXLNA, GLIS3, MTHFD1, EEF1AKMT1, POLG, HAPLN2,
GTPBP1, TLX3, UNC13D, MZB1, SCUBE1, RHOH, RLF, DRG2, NLRP10, DUSP13B, TUSC1, IL40, OLIG3, ATP8B1, TRADD, OXGR1, ZNF704, SHMT2, RNF182, PODN, TRMT13, PAN2, NOTUM, NCKAP1, FXYD3,
CCDC174, ZNF585A, EIF3J, MIX23, PCDHGB1, PABPC1, PHLDA2, RAP1B, ASPRV1, ZFP37, MTCH2, NDUFB3, RIBC1, RHOBTB1, PKLR, UPP1, USPL1, HECW1, ATG4B, UGGT1, KSR1, GPR141, ABHD6, ANTXR2, PTK7,
SAE1, AVPR2, TMEM263, IWS1, SLC37A4, GLRX3, RNF112, MED23, RPP14, C1QTNF5, CUL9, RSPH14, ZC3H4, DHX37, MEGF9, RARB, TAF1B, AP1G2, FBLN7, XAF1, TBC1D22A, AGAP3, USP35, LHFPL6, NKIRAS1,
CACNB4, GALNT9, CCDC102A, TIGAR, MYBL2, STARD10, LGALS3, ELOA, PKD2, TFEB, PFKFB1, METTL24, MATN3, TOPBP1, NEK1, PRRT3, PCDHA13, CDV3, FRRS1L, AQP11, PRPF39, CFAP221, ATAD2, LYPD5, LOC101928761,
LARP7, DDHD2, RB1CC1, FBXO40, YPEL4, FNDC4, MME, DBNDD2, PTAR1, TLE6, TRIM65, SUDS3, GTPBP3, DIO1, DDX21, NSMCE2, KLHL12, RAPGEF6, BRCC3, PGCKA1, MREG, NUP210L
